decreased retina rod cell number
Mus musculus, Mouse Genome Informatics, Mammalian Phenotype annotations of single-gene genotypes

reduced number of one of the photoreceptor cell types of the vertebrate retina, in which the photopigment is in stacks of membranous disks separate from the outer cell membrane

Identifier: MP:0008453
Synonyms: decreased number of retinal rod cells; decreased retinal rod cell number; reduced retina rod cell number; reduced retinal rod cell number
Parent terms: is a abnormal retina rod cell morphology; is a decreased retina photoreceptor cell number
Child terms with annotated genes: absent retina rod cells (7)

Genes whose perturbation gives this phenotype (11):
- Atoh7 (atonal bHLH transcription factor 7): Atoh7<tm1Gla>/Atoh7<tm1Gla> PMID:15980246
- Bbs2 (Bardet-Biedl syndrome 2): Bbs2<tm1.1Huss>/Bbs2<tm1.1Huss> PMID:32620959
- Epor (erythropoietin receptor): Epor<tm1.2Jtp>/Epor<tm1.2Jtp> PMID:32093902
- Fos (Fos proto-oncogene, AP-1 transcription factor subunit): Fos<tm1Pa>/Fos<tm1Pa> PMID:10711713
- Kcnv2 (potassium channel, subfamily V, member 2): Kcnv2<tm1.2(KOMP)Wtsi>/Kcnv2<tm1.2(KOMP)Wtsi> PMID:30820446
- Mef2d (myocyte enhancer factor 2D): Mef2d<tm1.2Tfur>/Mef2d<tm1.2Tfur> PMID:25757744
- Prph2 (peripherin 2): Prph2<tm1Nmc>/Prph2<+> PMID:11978760; Prph2<tm1Nmc>/Prph2<tm1Nmc> PMID:11978760
- Rho (rhodopsin): Rho<tm2Jlem>/Rho<tm2Jlem> PMID:15851469; Rho<tm1.1Kpal>/Rho<+> PMID:21224384
- Rorb (RAR-related orphan receptor beta): Rorb<tm1.1Df>/Rorb<tm1.1Df> PMID:25296752; Rorb<tm2.1Df>/Rorb<tm2.1Df> PMID:25296752
- Rtbdn (retbindin): Rtbdn<tm1.1Itl>/Rtbdn<tm1.1Itl> PMID:29079576; Rtbdn<tm1.1Itl>/Rtbdn<+> PMID:29079576
- Ubb (ubiquitin B): Ubb<tm1Rrk>/Ubb<tm1Rrk> PMID:30935687

Further genes annotated to more specific terms (5):
Bsg Mitf Nrl Pde6b Rd3
